Compounds and their targets, Probes & Drugs
Organism: Homo sapiens

PD242612: NCEH1 (cellular pActivity 5.84)
PD242632: NCEH1 (cellular pActivity 6.04)
(-)-AS 115: NCEH1 (cellular pActivity 6.82)
PD242587: NCEH1 (cellular pActivity 7.3)
NOX2-IN-2 (diTFA): NCF1 (biochemical pActivity 6.28); NOX5 (cellular pActivity 4.03); CYBB (cellular pActivity 5.08)
PD242803: NCF1 (cellular pActivity 2.86)
PD158357: NCF1 (cellular pActivity 3.23); ADRB2 (cellular pActivity 7.1)
PD230289: NCF1 (cellular pActivity 3.3); ADRB1 (cellular pActivity 5.8); ADRB2 (cellular pActivity 7.08)
PD179084: NCF1 (cellular pActivity 3.52); PLD1 (cellular pActivity 5.44); ADRB2 (cellular pActivity 3.85)
QUARFLOXIN: NCL (inhibitor)
PD231593: NCOA3 (cellular pActivity 5.44); NCOA1 (cellular pActivity 5.05)
PD011814: NCOA3 (cellular pActivity 7.73)
MMV009108: NCR1 (biochemical pActivity 6.34)
FLURPIRIDAZ: NDUFA13 (inhibitor)
IROMYCIN A: NDUFAB1 (biochemical pActivity 6.34); NDUFV1 (biochemical pActivity 6.34)
BAY-179: NDUFS2 (inhibitor; cellular pActivity 7.29)
BT7480: NECTIN4 (binding agent; biochemical pActivity 8.29); TNFRSF9 (agonist; biochemical pActivity 8.43)
Amb123203: NEDD4 (biochemical pActivity 6.3)
PD120707: NEDD4 (biochemical pActivity 6.3)
PD194123: NEDD4 (inhibitor; covalent)
BSc5367: NEK1 (biochemical pActivity 7.94)
OTS964: NEK1 (biochemical pActivity 8.48); PBK (biochemical pActivity 8.48); CDK11A (inhibitor; biochemical pActivity 8.0; cellular pActivity 7.19)
PD087476: NEK1 (biochemical pActivity 8.6)
PBK-IN-9: NEK1 (biochemical pActivity 9.19)
PD128650: NEK2 (biochemical pActivity 6.06); NEK1 (biochemical pActivity 5.58); PLK1 (biochemical pActivity 4.65)
PD134284: NEK2 (cellular pActivity 7.06)
PD134285: NEK2 (cellular pActivity 8.15)
PD136240: NEK2 (covalent)
PD136241: NEK2 (covalent)
PD136246: NEK2 (covalent; biochemical pActivity 5.31)
PD136244: NEK2 (covalent; biochemical pActivity 6.04); CCNB1 (biochemical pActivity 7.05); CDK1 (biochemical pActivity 7.05)
JH295: NEK2 (covalent; biochemical pActivity 6.11; cellular pActivity 5.89)
PD136243: NEK2 (covalent; biochemical pActivity 6.21)
PD136242: NEK2 (covalent; biochemical pActivity 6.41)
PD136249: NEK2 (covalent; biochemical pActivity 7.22)
PD136248: NEK2 (covalent; biochemical pActivity 7.7)
PMID20936789C31: NEK2 (inhibitor; biochemical pActivity 6.64); NEK1 (inhibitor; biochemical pActivity 6.77); PLK1 (biochemical pActivity 4.71)
PD195209: NEK2 (inhibitor; covalent; biochemical pActivity 7.03)
ZINC05007751: NEK6 (biochemical pActivity 5.16)
ABT-002: NEK7 (binding agent); CSNK1A1 (binding agent)
